GO term: short-term memory
Species: Danio rerio
Database: Gene Ontology annotations
Description: The memory process that deals with the storage, retrieval and modification of information received a short time (up to about 30 minutes) ago. This type of memory is typically dependent on direct, transient effects of second messenger activation.
Identifier: GO:0007614
Parent terms: is a memory
Aspect: biological process
Evidence codes: ISS sequence or structural similarity

Genes annotated directly (1):
- npas4a (neuronal PAS domain protein 4a): involved in, ISS
